ZNF654 (zinc finger protein 654)
Homo sapiens, DoRothEA, low-confidence levels D and E

Confidence scale: A (highest, curated) to E (lowest, predicted from motifs or co-expression)

Confidence E, positive mode of regulation (428):
ABI1, AEBP2, AFF4, AFTPH, AGO3, AHCTF1, ANKRD12, ANKRD13C, ANP32E, AP4E1, APPL1, ARFGEF1, ARHGAP5, ARID2, ARID4A, ARID4B, ARIH1, ARK2N, ARL13B, ARL5B, ARL8B, ATAD1, ATAD2B, ATF2, ATG12,
ATL2, ATP11B, ATP5ME, ATP6V1C1, ATRX, ATXN7, BACH1, BAG4, BAZ1A, BCLAF1, BDP1, BIRC2, BLOC1S6, BRAF, BRD10, BRWD1, C1orf52, CAMSAP2, CAND1, CAPN7, CASP8AP2, CBFB, CBX3, CCAR1, CCDC186,
CCNT1, CCNT2, CCP110, CD2AP, CDC73, CDK17, CEP350, CGGBP1, CHIC2, CHORDC1, CLDND1, CLINT1, CNOT2, CNOT4, CNOT6L, CNOT8, COPS2, COX6B1, CRBN, CREBRF, CSNK1G3, CTDSPL2, CTTNBP2NL, CWC22, CYLD,
DCAF10, DCAF17, DCP2, DCTN4, DCUN1D4, DDI2, DENND4A, DENND6A, DGKH, DICER1, DIS3, DNAJB14, DNAJC21, DUSP11, DYRK1A, E2F5, ECD, EDEM3, EEA1, ELF1, ELF2, ELK4, EMC2, EMSY, ERO1B,
ESCO1, ETNK1, EXOC5, FAM133B, FAM135A, FAM199X, FAM241A, FAM91A1, FAR1, FBXO28, FBXO3, FBXW7, FCHO2, FEM1C, FGFR1OP2, FMR1, FNBP4, FNDC3B, FNTA, FOXJ3, FUBP1, FYTTD1, GAN, GNA13, GOLT1B,
GPATCH2, GPATCH2L, GPD2, GTF2A1, GXYLT1, HAPSTR1, HAUS6, HECA, HELZ, HNRNPD, HOOK3, HYCC1, HYCC2, ICE2, IKZF2, IKZF5, INTS6, IPMK, IRF2, ITCH, ITSN2, JMJD8, KATNBL1, KBTBD2, KCTD9,
KDM3A, KDM7A, KIAA1586, KIN, KLHL28, KMT2E, KRABD5, KRIT1, LARP1B, LARP4, LCOR, LCORL, LEMD3, LGALS8, LIN54, LIN7C, LYSMD3, MALT1, MAN2A1, MAP3K2, MAP3K7, MAP4K3, MAP4K5, MAPK6, MARCHF5,
MARCHF7, MED13, MED13L, MED17, MED21, MEX3C, MIB1, MIER1, MIER3, MINDY2, MKLN1, MORC3, MOSMO, MTF2, MYNN, N4BP2L1, N4BP2L2, NAA16, NAA25, NAA30, NAA35, NAPB, NCK1, NDUFB7, NEK7,
NIPBL, NMD3, NOL8, NPAT, NSD3, NT5C3A, NUFIP2, NUP54, NUP58, OSBPL8, OTUD4, OTUD6B, OXR1, OXSR1, P4HA1, PANK3, PAPOLA, PAPOLG, PATL1, PAXBP1, PCNP, PDS5A, PEPD, PEX13, PHC3,
PHF10, PHF20L1, PHF3, PHF6, PHIP, PI4K2B, PIK3C2A, PIK3CA, PIKFYVE, PLEKHA1, PLEKHA3, PLEKHA8, PM20D2, PNPLA8, POC1B, POLK, POLR2E, POLR2M, PPIG, PPIL4, PPM1D, PPP1R15B, PPP2R2A, PPP2R5E, PPP3CC,
PPP4R2, PPP4R3A, PPP4R3B, PRKCI, PRKD3, PRP4K, PRRC2C, PRRG1, PSMC6, PTAR1, PTBP3, PTPN12, PUM2, PURA, PURB, PUS10, QKI, R3HCC1L, RAB18, RAB21, RAB33B, RAB3GAP2, RAB5A, RALGAPA1, RANBP9,
RAPGEF6, RASA2, RB1CC1, RBAK, RBM27, RBM7, RC3H1, RC3H2, RCOR1, REV3L, RICTOR, RIF1, RIMOC1, RIOK3, RLF, RLIM, RNF111, RNF114, RNF138, RNF168, RNF217, RO60, RPRD1A, RPS6KB1, RSBN1,
RSF1, RSPRY1, RSRC2, RUFY2, RYBP, SAMD8, SAMTOR, SAV1, SCAF11, SCAF4, SCYL2, SEC24A, SEC24B, SENP5, SENP6, SHOC2, SIAH1, SLC30A7, SLC36A4, SLK, SMAD2, SMAD5, SMC5, SMCHD1, SMG1,
SMNDC1, SMURF2, SNRNP27, SNX13, SP3, SPOPL, SRRM1, STAG2, STRN3, STX17, STYX, SUPT20H, SUZ12, TAF1D, TAF4B, TANK, TAOK1, TBC1D15, TBC1D23, TBK1, TDG, TLK1, TLK2, TMEM170A, TMEM41B,
TMF1, TMTC3, TNKS2, TOPORS, TRAF6, TRAPPC1, TRIM23, TSLIG2, TSNAX, TTC33, TUT4, TUT7, TXLNG, U2SURP, UBA6, UBE2B, UBE2D3, UBE2W, UBQLN1, UBXN4, UFM1, UHMK1, USP12, USP15, USP47,
USP6, USP8, VCPIP1, VEZT, VPS26A, VPS37A, VRK2, WAC, WAPL, WASHC4, WASL, WDR26, XRN1, YAF2, YIPF4, YOD1, YTHDC1, ZBTB11, ZBTB26, ZBTB35, ZBTB41, ZBTB42, ZBTB44, ZC3H14, ZC3H15,
ZC3H7A, ZCCHC7, ZDBF2, ZDHHC17, ZFC3H1, ZFYVE16, ZMYM5, ZNF12, ZNF148, ZNF207, ZNF22, ZNF227, ZNF254, ZNF267, ZNF277, ZNF292, ZNF326, ZNF451, ZNF525, ZNF567, ZNF615, ZNF638, ZNF644, ZNF721, ZNF791,
ZNF800, ZNF845, ZUP1
